Gene set: GOBP_BONE_REGENERATION
Species: Mus musculus
Database: MSigDB 2026.2.Mm, GO biological process
Description: bone regeneration
Exact source: GO:1990523

Members (5):
Ccn3, Fzd9, Lgr6, Postn, Tmem18
